# uterine cancer

Organism: Mus musculus
Source: Alliance of Genome Resources disease annotations
Further genes annotated only to more specific terms: 302
Evidence codes: IEA electronic annotation; TAS traceable author statement

A female reproductive organ cancer that is located in the uterus.

Associated genes (8):
- Aurka (aurora kinase A): implicated via orthology, IEA based on AURKA (Hsa)
- Ebag9 (estrogen receptor-binding fragment-associated gene 9): marker via orthology, IEA based on EBAG9 (Hsa)
- H19 (H19, imprinted maternally expressed transcript): marker via orthology, IEA based on H19 (Hsa)
- Hmga1 (high mobility group AT-hook 1): implicated, TAS (Tg(H2-K-Hmga1)#Lmsr) PMID:17483309
- Kif11 (kinesin family member 11): implicated via orthology, IEA based on CIN8 (Sce)
- Klk10 (kallikrein related-peptidase 10): marker via orthology, IEA based on KLK10 (Hsa)
- L1cam (L1 cell adhesion molecule): marker via orthology, IEA based on L1CAM (Hsa)
- Letmd1 (LETM1 domain containing 1): marker via orthology, IEA based on LETMD1 (Hsa)

Identifier: DOID:363
Synonyms: CA - cancer of uterus; cancer of the uterus; cancer of uterus; malignant neoplasm of body of uterus; malignant neoplasm of uterus; malignant uterine tumor
Parent terms: is a female reproductive organ cancer; is a Uterine Neoplasms
Child terms with annotated genes: endometrial cancer (177); placenta cancer (11); cervical cancer (128); uterine carcinoma (47); uterine corpus cancer (8)
